Organism: Rattus norvegicus
Source: Gene Ontology annotations
Aspect: biological process
Evidence codes: IEA electronic annotation; ISO sequence orthology; ISS sequence or structural similarity

Genes annotated directly (4):
- Cep55 (centrosomal protein 55): involved in, ISS; IEA; ISO
- Colec10 (collectin subfamily member 10): involved in, IEA; ISO
- Fgfr2 (fibroblast growth factor receptor 2): involved in, IEA
- Sh3pxd2b (SH3 and PX domains 2B): involved in, IEA; ISO

Genes annotated directly: involved in, ISO (11):
Chrd Ric1 Tbx1 Nog Gna11 Gnaq Tgfb2 Ednra Ctnnb1 Foxe1 Zic3

Genes annotated directly: acts upstream of or within, ISO (10):
- Arl15 (ARF like GTPase 15)
- B3glct (beta 3-glucosyltransferase)
- Cplane2 (ciliogenesis and planar polarity effector complex subunit 2)
- Crkl (CRK like proto-oncogene, adaptor protein)
- Dph5 (diphthamide biosynthesis 5)
- Ext1 (exostosin glycosyltransferase 1)
- Gusb (glucuronidase, beta)
- Irf6 (interferon regulatory factor 6)
- Lrp2 (LDL receptor related protein 2)
- Tp63 (tumor protein p63)

Further genes annotated to more specific terms (63):
- Bmp4 (bone morphogenetic protein 4)
- Chst11 (carbohydrate sulfotransferase 11)
- Dlx2 (distal-less homeobox 2)
- Eif4a3 (eukaryotic translation initiation factor 4A3)
- Fgf4 (fibroblast growth factor 4)
- Fgf8 (fibroblast growth factor 8)
- Foxc2 (forkhead box C2)
- Foxn3 (forkhead box N3)
- Frem1 (Fras1 related extracellular matrix 1)
- Fuz (fuzzy planar cell polarity protein)
- Gas1 (growth arrest-specific 1)
- Gli3 (GLI family zinc finger 3)
- Gnas (GNAS complex locus)
- Grhl2 (grainyhead-like transcription factor 2)
- Hoxa1 (homeobox A1)
- Hoxa2 (homeobox A2)
- Ift140 (intraflagellar transport 140)
- Igf1 (insulin-like growth factor 1)
- Insig1 (insulin induced gene 1)
- Insig2 (insulin induced gene 2)
- Irx5 (iroquois homeobox 5)
- Lhx1 (LIM homeobox 1)
- LOC100360522 (ribosomal protein P1-like)
- Med12 (mediator complex subunit 12)
- Mef2c (myocyte enhancer factor 2C)
- Megf8 (multiple EGF-like-domains 8)
- Mmp14 (matrix metallopeptidase 14)
- Mmp16 (matrix metallopeptidase 16)
- Msx2 (msh homeobox 2)
- Mthfd1l (methylenetetrahydrofolate dehydrogenase (NADP+ dependent) 1-like)
- Ndst1 (N-deacetylase and N-sulfotransferase 1)
- Neurog1 (neurogenin 1)
- Nipbl (NIPBL, cohesin loading factor)
- Nodal (nodal growth differentiation factor)
- Pax5 (paired box 5)
- Pdgfra (platelet derived growth factor receptor alpha)
- Prrx1 (paired related homeobox 1)
- Prrx2 (paired related homeobox 2)
- Rab23 (RAB23, member RAS oncogene family)
- Rdh10 (retinol dehydrogenase 10)
- Rplp1 (ribosomal protein lateral stalk subunit P1)
- Runx2 (RUNX family transcription factor 2)
- Setd2 (SET domain containing 2, histone lysine methyltransferase)
- Six1 (SIX homeobox 1)
- Six2 (SIX homeobox 2)
- Six4 (SIX homeobox 4)
- Slc39a1 (solute carrier family 39 member 1)
- Slc39a3 (solute carrier family 39 member 3)
- Smad2 (SMAD family member 2)
- Smad3 (SMAD family member 3)
- Tbx15 (T-box transcription factor 15)
- Tfap2a (transcription factor AP-2 alpha)
- Tgfb1 (transforming growth factor, beta 1)
- Tgfb3 (transforming growth factor, beta 3)
- Tgfbr1 (transforming growth factor, beta receptor 1)
- Tgfbr2 (transforming growth factor, beta receptor 2)
- Tifab (TIFA inhibitor)
- Tmem107 (transmembrane protein 107)
- Tulp3 (TUB like protein 3)
- Twist1 (twist family bHLH transcription factor 1)
- Twist2 (twist family bHLH transcription factor 2)
- Wdr19 (WD repeat domain 19)
- Wnt9b (Wnt family member 9B)

GO term: cranial skeletal system development
The process whose specific outcome is the progression of a cranial skeletal system over time, from its formation to the mature structure. The cranial skeletal system is the skeletal subdivision of the head, and includes the skull (cranium plus mandible), pharyngeal and/or hyoid apparatus.
Identifier: GO:1904888
Parent terms: is a animal gross anatomical part developmental process
Child terms with annotated genes: embryonic cranial skeleton morphogenesis (51); craniofacial suture morphogenesis (23)
